fusion of vertebral bodies
Mus musculus, Mouse Genome Informatics, Mammalian Phenotype annotations of single-gene genotypes

improper union of the main cylindrical portion of adjacent vertebra ventral to the vertebral canal

Identifier: MP:0004612
Synonyms: vertebral body fusion
Parent terms: is a abnormal vertebral body morphology; is a vertebral fusion

Genes whose perturbation gives this phenotype (14):
- Noto (notochord homeobox): Noto<tc>/Noto<tc> PMID:13837681
- Enpp1 (ectonucleotide pyrophosphatase/phosphodiesterase 1): Enpp1<ttw-Ham>/Enpp1<ttw-Ham> PMID:24770645
- Rf (rib fusion): Rf/Rf<+>
- Tbx6 (T-box 6): Tbx6<rv>/Tbx6<rv> PMID:4073528
- Cert1 (ceramide transporter 1): Cert1<tm1a(KOMP)Wtsi>/Cert1<tm1a(KOMP)Wtsi>
- Tbx1 (T-box 1): Tbx1<tm1(Fgf8)Vite>/Tbx1<+> PMID:16696966
- Hes7 (hes family bHLH transcription factor 7): Hes7<tm1Kag>/Hes7<tm1Kag> PMID:11641270
- Smg9 (SMG9 nonsense mediated mRNA decay factor): Smg9<tm1b(EUCOMM)Wtsi>/Smg9<tm1b(EUCOMM)Wtsi>
- Psph (phosphoserine phosphatase): Psph<tm1a(EUCOMM)Hmgu>/Psph<tm1a(EUCOMM)Hmgu>
- Nrarp (Notch-regulated ankyrin repeat protein): Nrarp<tm1Grid>/Nrarp<tm1Grid> PMID:21998026
- Bmp7 (bone morphogenetic protein 7): Bmp7<Tg(BCL2)114Cro>/Bmp7<Tg(BCL2)114Cro> PMID:9013703
- Uncx (UNC homeobox): Uncx<tm1Pgr>/Uncx<tm1Pgr> PMID:10804168
- Plxnd1 (plexin D1): Plxnd1<tm1Joe>/Plxnd1<tm1Joe> PMID:18992737
- am (amputated): am/am PMID:670860
